# vulva uterus connection defective

Organism: Caenorhabditis elegans
Source: WormBase phenotype annotations

Animals exhibit defects in the continuity of lumen between the vulva and uterus compared to control animals.

Genes whose perturbation gives this phenotype (8):
- nhr-25 (Nuclear hormone receptor family member nhr-25): (RNAi) WBPaper00006370
- hda-1 (Histone deacetylase 1): (allele) WBPaper00043890; (RNAi) WBPaper00043890
- lin-11 (Protein lin-11): (allele) WBPaper00003850; (allele) WBPaper00041660
- egl-43 (Zinc finger protein egl-43): (RNAi) WBPaper00030769
- cog-1 (Homeobox domain-containing protein): (allele) WBPaper00005610
- egl-13 (HMG box domain-containing protein;Transcription factor egl-13): (allele) WBPaper00003386
- hlh-2 (Helix-loop-helix protein hlh-2): (RNAi) WBPaper00006370
- egl-38 (Paired box protein 5 homolog): (allele) WBPaper00002924

Further genes annotated to more specific terms (20):
ZC247.2 vrk-1 nhr-67 unc-6 unc-40 pat-4 ifc-2 ina-1 vab-10 ZC247.6 unc-34 ZC247.1 him-4 ifd-2 unc-60 ifd-1 aff-1 fos-1 tln-1 pat-3

Identifier: WBPhenotype:0000283
Parent terms: is a reproductive system development variant
Child terms with annotated genes: anchor cell fusion defective (9); anchor cell invasion variant (16)
